# TRAXOPRODIL

Organism: Homo sapiens
Source: Probes & Drugs

Targets (12):
- ADRA1B (adrenoceptor alpha 1B): biochemical pActivity 4.97
- GRIN3B (glutamate ionotropic receptor NMDA type subunit 3B): biochemical pActivity 8.06
- ADRA1D (adrenoceptor alpha 1D): biochemical pActivity 4.97
- GRIN3A (glutamate ionotropic receptor NMDA type subunit 3A): biochemical pActivity 8.06
- GRIN2B (glutamate ionotropic receptor NMDA type subunit 2B): biochemical pActivity 8.06
- ADRA1A (adrenoceptor alpha 1A): biochemical pActivity 4.97
- KCNH2 (potassium voltage-gated channel subfamily H member 2): cellular pActivity 5.0
- GRIN2D (glutamate ionotropic receptor NMDA type subunit 2D): biochemical pActivity 8.06
- GRIN2C (glutamate ionotropic receptor NMDA type subunit 2C): biochemical pActivity 8.06
- GRIN2A (glutamate ionotropic receptor NMDA type subunit 2A): biochemical pActivity 8.06
- GRIN1 (glutamate ionotropic receptor NMDA type subunit 1): biochemical pActivity 8.06
- CYP2D6 (cytochrome P450 family 2 subfamily D member 6 (gene/pseudogene)): biochemical pActivity 5.37
